# TRAPPII protein complex

Organism: Macaca mulatta
Source: Gene Ontology annotations
Aspect: cellular component
Evidence codes: IBA biological aspect of ancestor; IEA electronic annotation

A complex that mediates intra-Golgi traffic, Golgi exit, endosome-to-Golgi traffic, and the trafficking of autophagy proteins from Golgi to the phagophore assembly site. Binds to a component of the COPI coat. In yeast it includes the following subunits: Bet3 (as homodimer), Bet5, Tca17, Trs20, Trs23, Trs31, Trs33, Trs65, Trs120, Trs130. The whole complex is thought to dimerize with itself.

Genes annotated directly (2):
- TRAPPC14 (trafficking protein particle complex subunit 14): part of, IBA; IEA
- TRAPPC10 (trafficking protein particle complex subunit 10): part of, IEA; IBA

Genes annotated directly: part of, IBA (6):
A0A1D5RHB2 TRAPPC1 TRAPPC2 TRAPPC2L TRAPPC5 TRAPPC9

Identifier: GO:1990071
Parent terms: is a TRAPP complex; part of endosome; part of Golgi apparatus
